# FOXO1 (forkhead box O1)

Organism: Homo sapiens
Source: TransmiR v3, literature

Activated microRNAs (7):
- hsa-mir-122: HEK-293T, EMSA, Luciferase reporter assay; PMID 29248466
- hsa-mir-221: HEK-293T, Luciferase reporter assay; PMID 29367756
- hsa-mir-34c: human umbilical vein endothelial cells, ChIP; PMID 30559384
- hsa-mir-449a: SW480, Luciferase reporter assay; PMID 34737955
- hsa-mir-491: PMID 25749387
- hsa-mir-502: HT29, Luciferase reporter assay; PMID 36755807
- hsa-mir-506: U251, ChIP, Luciferase reporter assay; PMID 37551556

Repressed microRNAs (1):
- hsa-mir-92b: hCMEC/D3;HEK-293T, ChIP, Luciferase reporter assay; PMID 33955666

microRNAs reported both ways (1):
- hsa-mir-148a: HONE1, Luciferase reporter assay; HepG2, ChIP, Luciferase reporter assay; PMID 35562411, 29475852

Regulated microRNAs, direction not stated (1):
- hsa-mir-145: PMID 22936352
